Phenotype: unbalanced complete atrioventricular canal, left dominant
Species: Mus musculus
Database: Mouse Genome Informatics, Mammalian Phenotype annotations of single-gene genotypes
Description: an unbalanced form of a complete atrioventricular septal defect where the atrioventricular junction is predominantly committed to the left ventricle; in left ventricular dominance, there can be hypoplasia of the right ventricle and pulmonary artery
Identifier: MP:0011672
Synonyms: unbalanced complete atrioventricular septal defect, left dominant
Parent terms: is a unbalanced complete common atrioventricular canal

Genes whose perturbation gives this phenotype (1):
- Dync2h1 (dynein cytoplasmic 2 heavy chain 1): Dync2h1<b2b414Clo>/Dync2h1<b2b414Clo>
